# PMC9618568-41467 2022 34255 MOESM4 ESM.xlsx-TAL2-Unnamed 0 TAL2

Organism: Homo sapiens
Source: Enrichr library Rummagene transcription factors
Set type: gene sets mined from supplementary tables of open-access papers
Resource: https://rummagene.com/

Genes (397):
ABCA5, ABTB3, ACADVL, ACTB, ACTG1, ACTN4, ACTR3, ADGRG1, ADGRL2, AGBL4, AKAP13, AKAP9, ALDH1L1, ANKHD1, ANKHD1-EIF4EBP3, ANKRD11, ANKRD26, ANKS1A, AP3D1, APBB2, ARAP2, ARHGAP29, ARHGEF3, ARL15, ASTN2,
ATP11A, ATP1A1, ATP1B3, ATP5F1A, ATP6V0A4, ATP6V0C, ATP6V0D2, ATXN1, B2M, B4GALT5, BACH2, BAZ1B, BCKDHB, BHLHE40, BICC1, BLTP1, BMPR1B, BOD1L1, BPTF, BRD4, BSG, CA12, CACHD1, CACNA1D, CACNA2D3,
CACNB4, CADPS2, CALCR, CASP8AP2, CASR, CBLB, CCAR1, CCNL1, CCNL2, CD24, CD59, CDH16, CDK14, CEP290, CHRM3, CIRBP, CKB, CLASP2, CLCNKA, CLCNKB, CLUH, CMC1, CMYA5, CNNM2, CNOT6L,
COBLL1, COL18A1, COL27A1, COL4A1, COL4A3, COL4A5, COQ4, CPD, CPEB3, CPEB4, CRADD, CSAD, CTDSPL, CTSD, DAB1, DACH1, DCDC2, DCLK2, DDX24, DDX46, DENND2A, DGKH, DNAH7, DOCK4, DST,
DUSP1, DYNC2I1, DZIP1, EEF1A1, EEF1A1P5, EEF1D, EGF, EIF3A, EIF4A2, EIF5B, EMX2, ENO1, EPB41L1, EPB41L3, EPN1, EPS8L2, ERICH1, ESRRG, EYA2, FAM107B, FAM111A, FGFR3, FHIT, FHOD3, FKBP5,
FMN1, FOXN3, FRAS1, FREM1, FRMD3, FRMD4A, FTL, FXYD2, GADD45A, GAK, GCC2, GGNBP2, GLCE, GOLGA4, GOLGB1, GP2, GPAT3, GPHN, GPX3, GRAMD1B, GRIP1, GULP1, HDAC9, HIF1A, HIP1,
HNRNPA2B1, HNRNPDL, HSD11B2, HSP90AA1, HSP90AA4P, HSP90AB1, HSP90AB3P, HSP90B1, HSP90B2P, HSPD1, ICA1, ICE1, IFRD1, IL1RAPL2, IQGAP2, ITGA3, ITGA6, ITGB1, ITGB8, ITPKB, ITPR1, KANK1, KAZN, KCNIP4, KCNJ15,
KCNJ16, KCTD8, KIF12, KL, KLF6, KLHL13, KLHL3, KSR2, LDHB, LENG8, LHX1, LIMCH1, LINGO2, LMF1, LRCH1, LRMDA, LRRK2, LUC7L3, MACC1, MAEA, MAGI1, MAGI2, MAML2, MAP2K6, MAPK8IP3,
MDM2, MDM4, ME3, MECOM, MET, MGLL, MIOX, MITF, MOK, MPHOSPH8, MPPED2, MSN, MST1, MST1L, MTSS1, MUC1, MYH9, MYLK, MYO15B, MYO1B, MYOF, NAV2, NCEH1, NDUFV1, NEK1,
NISCH, NKTR, NLGN4X, NLGN4Y, NOS1, NOS1AP, NRP1, OGDHL, OPHN1, PABPC4, PACRG, PALLD, PAWR, PAX8, PBLD, PCK1, PDE10A, PDE4D, PDE4DIP, PDE9A, PDK4, PDZD2, PDZRN3, PEBP1, PFKL,
PFKP, PIK3C2G, PIP5K1B, PLCB1, PLCG2, PLCL2, PLEKHA1, PLIN5, PLPP1, PLXNB1, PPIG, PPP1CB, PPP1R16B, PPP3CA, PRKAG2, PRKG1, PRKX, PRKY, PRP4K, PRPF38B, PRRC2C, PSAP, PTH1R, PTMA, PTPN1,
PTPRG, RAD51B, RASGEF1B, RASSF4, RBM25, RBMS3, RCAN2, RERG, RHOT2, RIF1, RNF19A, RNF212B, RNMT, RNPC3, RPL13, RPL21, RPS24, RRBP1, RTN4, SAFB2, SAMD4A, SAMD5, SCN2A, SCN7A, SCNN1A,
SDC4, SELENOO, SEMA6D, SFPQ, SGIP1, SHISA9, SIM2, SLC12A1, SLC12A3, SLC16A12, SLC20A1, SLC22A23, SLC26A7, SLC2A9, SLC4A7, SLC5A12, SLC8A1, SLCO3A1, SLTM, SOD2, SON, SORBS1, SORCS1, SOX5, SPP1,
SQSTM1, SREK1, SRRM1, SRRM2, SRSF11, SRSF3, ST6GAL1, STOX2, SUSD4, SYNE2, TACC1, TACC2, TAF1D, TANC1, TANC2, TBC1D4, TBC1D9, TENM4, TFAP2B, TFPI, THRB, TIMP3, TMEM116, TMEM245, TMEM259,
TMEM52B, TMPRSS2, TOX, TOX3, TPD52, TPM1, TPR, TPST1, TPT1, TPT1P8, TRABD2B, TRIP11, TRPM3, TRPM6, TRPM7, TSC22D1, TSC22D2, TTC3, U2SURP, UBC, UGCG, UGT2B10, UGT2B11, UGT2B15, UGT2B17,
UGT2B28, UGT2B4, UGT2B7, UMOD, UPF2, USP2, USP24, USP8, VAV3, VCL, VDR, VMP1, WDFY2, WDR6, WDR72, WNK1, WWOX, ZBTB16, ZBTB20, ZC4H2, ZMAT1, ZNF292

Study: PMC9618568
